Organism: Homo sapiens
Source: CellMarker 2.0
Tissue: Blood
Condition: Early T-cell progenitor acute lymphoblastic leukemia

Marker genes (12):
- CD28 (CD28 molecule): experiment (PMID 33227818)
- PRF1 (perforin 1): experiment (PMID 33227818)
- MAL (mal, T cell differentiation protein (MAL blood group)): experiment (PMID 33227818)
- ANK3 (ankyrin 3): experiment (PMID 33227818)
- CD8B (CD8 subunit beta): experiment (PMID 33227818)
- IKZF3 (IKAROS family zinc finger 3): experiment (PMID 33227818)
- CST7 (cystatin F): experiment (PMID 33227818)
- THEMIS (thymocyte selection associated): experiment (PMID 33227818)
- PRDM1 (PR/SET domain 1): experiment (PMID 33227818)
- ZBTB38 (zinc finger and BTB domain containing 38): experiment (PMID 33227818)
- CD8A (CD8 subunit alpha): experiment (PMID 33227818)
- AQP3 (aquaporin 3 (Gill blood group)): experiment (PMID 33227818)

Cell type: CD8+ T cell, Blood, Early T-cell progenitor acute lymphoblastic leukemia
Cell Ontology: CL:0000625
Papers: Single-cell RNA-seq reveals developmental plasticity with coexisting oncogenic states and immune evasion programs in ETP-ALL. Blood 2020 (PMID 33227818)
